gamma-glutamylcyclotransferase activity
Sus scrofa, Gene Ontology annotations

Catalysis of the reaction: (5-L-glutamyl)-L-amino acid = 5-oxoproline + L-amino acid.

Identifier: GO:0003839
Synonyms: (5-L-glutamyl)-L-amino-acid 5-glutamyltransferase (cyclizing); gamma-glutamyl-amino acid cyclotransferase activity; gamma-L-glutamylcyclotransferase activity; L-glutamic cyclase activity
Parent terms: is a amidine-lyase activity
Aspect: molecular function
Evidence codes: IEA electronic annotation

Genes annotated directly (3):
- CHAC1 (ChaC glutathione specific gamma-glutamylcyclotransferase 1): enables, IEA
- CHAC2 (ChaC glutathione specific gamma-glutamylcyclotransferase 2): enables, IEA
- GGCT (gamma-glutamylcyclotransferase): enables, IEA
